Organism: Rattus norvegicus
Source: Rat Genome Database disease ontology annotations
Evidence codes: ISO sequence orthology

Genes annotated directly (3):
- Ifna1 (interferon, alpha 1): ISO from CTD PMID:17961653
- Men1 (menin 1): ISO from CTD PMID:17961653
- Sst (somatostatin): ISO from CTD PMID:2868874

Disease: vipoma
A tumor that secretes VASOACTIVE INTESTINAL PEPTIDE, a neuropeptide that causes VASODILATION; relaxation of smooth muscles; watery DIARRHEA; HYPOKALEMIA; and HYPOCHLORHYDRIA. Vipomas, derived from the pancreatic ISLET CELLS, generally are malignant and can secrete other hormones. In most cases, Vipomas are located in the PANCREAS but can be found in extrapancreatic sites.
Identifier: DOID:5574
Synonyms: diarrheogenic islet cell tumor; Diarrheogenic Tumor; diarrheogenic tumors; malignant vasoactive intestinal peptide-secreting tumor; malignant vipoma; Vasoactive Intestinal Peptide (VIP) Tumor
Parent terms: is a pancreatic endocrine carcinoma; is a neuroendocrine carcinoma
